background diabetic retinopathy
Xenopus tropicalis, Alliance of Genome Resources disease annotations

This is the earliest stage of diabetic retinopathy, which involves damaged blood vessels in the retina beginning to leak extra fluid and small amounts of blood into the eye.

Identifier: DOID:13208
Synonyms: BDR; non proliferative diabetic retinopathy; nonproliferative diabetic retinopathy; NPDR
Parent terms: is a diabetic retinopathy
Child terms with annotated genes: severe nonproliferative diabetic retinopathy (1)
Evidence codes: IEA electronic annotation

Associated genes (8):
- a2m (alpha-2-macroglobulin): implicated via orthology, IEA based on A2M (Hsa)
- a2mb (alpha-2-macroglobulin B): implicated via orthology, IEA based on A2M (Hsa)
- cat (catalase, gene 1): marker via orthology, IEA based on CAT (Hsa)
- cat.2 (catalase, gene 2): marker via orthology, IEA based on CAT (Hsa)
- cat.3 (catalase, gene 3): marker via orthology, IEA based on CAT (Hsa)
- kdrl (kinase insert domain receptor like): marker via orthology, IEA based on FLT1 (Hsa)
- map3k8 (mitogen-activated protein kinase kinase kinase 8): marker via orthology, IEA based on MAP3K8 (Hsa)
- pdgfb (platelet derived growth factor subunit B): marker via orthology, IEA based on PDGFB (Hsa)

Further genes annotated to more specific terms (1):
pdgfrb
